Organism: Rattus norvegicus
Source: Alliance of Genome Resources disease annotations
Evidence codes: IEA electronic annotation

Associated genes (1):
- Chrnb1 (cholinergic receptor nicotinic beta 1 subunit): implicated via orthology, IEA based on CHRNB1 (Hsa)

Disease: congenital myasthenic syndrome 2C
A congenital myasthenic syndrome characterized by autosomal recessive inheritance of postsynaptic neuromuscular junction defects, early-onset muscle weakness, and low amplitude of the miniature endplate potential and current that has material basis in compound heterozygous mutation in the CHRNB1 gene on chromosome 17p13.
Identifier: DOID:0110680
Synonyms: CMS2C; congenital myasthenic syndrome 2C associated with acetylcholine receptor deficiency
Parent terms: is a autosomal recessive disease; is a congenital myasthenic syndrome; is a Congenital Myasthenic Syndrome, with Facial Dysmorphism, associated with Acetylcholine Receptor Deficiency
